Gene list: GOBP_PYRUVATE_DECARBOXYLATION_TO_ACETYL_COA
Species: Mus musculus
Database: MSigDB 2026.2.Mm, GO biological process
Description: pyruvate decarboxylation to acetyl-CoA
Exact source: GO:0006086

Members (19):
- Pdk1 (pyruvate dehydrogenase kinase, isoenzyme 1)
- Pgk1 (phosphoglycerate kinase 1)
- Bckdk (branched chain ketoacid dehydrogenase kinase)
- Mpc1 (mitochondrial pyruvate carrier 1)
- Pdhb (pyruvate dehydrogenase (lipoamide) beta)
- Sirt4 (sirtuin 4)
- Pdk2 (pyruvate dehydrogenase kinase, isoenzyme 2)
- Pdha2 (pyruvate dehydrogenase E1 alpha 2)
- Mpc2 (mitochondrial pyruvate carrier 2)
- Pdk3 (pyruvate dehydrogenase kinase, isoenzyme 3)
- Pdk4 (pyruvate dehydrogenase kinase, isoenzyme 4)
- Pdha1 (pyruvate dehydrogenase E1 alpha 1)
- Pdhx (pyruvate dehydrogenase complex, component X)
- Dlat (dihydrolipoamide S-acetyltransferase)
- Vdac1 (voltage-dependent anion channel 1)
- Pdp1 (pyruvate dehydrogenase phosphatase catalytic subunit 1)
- Dld (dihydrolipoamide dehydrogenase)
- Tpk1 (thiamine pyrophosphokinase)
- Pdpr (pyruvate dehydrogenase phosphatase regulatory subunit)
